IgG binding
Sus scrofa, Gene Ontology annotations

Binding to an immunoglobulin of an IgG isotype.

Identifier: GO:0019864
Parent terms: is a immunoglobulin binding
Aspect: molecular function
Evidence codes: IBA biological aspect of ancestor; IEA electronic annotation

Genes annotated directly (1):
- LOC110260307: enables, IBA

Genes annotated directly: enables, IEA (4):
- C1QA (complement C1q A chain)
- UMOD (uromodulin)
- C1QC (complement C1q C chain)
- FCER1G (Fc epsilon receptor Ig)
